microRNA set: FAD biosynthetic process (GO:0006747)
Species: Homo sapiens
Database: miEAA, GO Annotations indirect mature

microRNAs (4):
hsa-let-7b-5p hsa-miR-320a-3p hsa-miR-877-3p hsa-miR-98-5p
